# positive regulation of GTPase activity

Organism: Rattus norvegicus
Source: Gene Ontology annotations
Aspect: biological process
Evidence codes: IDA direct assay; IMP mutant phenotype; ISS sequence or structural similarity

Any process that activates or increases the activity of a GTPase.

Genes annotated directly (7):
- Adcyap1 (adenylate cyclase activating polypeptide 1): involved in, IDA PMID:23800469
- Rgs8 (regulator of G-protein signaling 8): involved in, IDA PMID:9394004
- Arhgap35 (Rho GTPase activating protein 35): involved in, IDA PMID:9852136
- Thy1 (Thy-1 cell surface antigen): involved in, IDA PMID:15093746
- Rap1a (RAP1A, member of RAS oncogene family): involved in, IMP PMID:17724123
- Rapgef2 (Rap guanine nucleotide exchange factor 2): involved in, IMP PMID:17724123; IDA PMID:21382555; ISS
- Sh3bp1 (SH3-domain binding protein 1): involved in, IMP PMID:21658605; ISS

Genes annotated directly: involved in, ISS (14):
- Dock9 (dedicator of cytokinesis 9)
- Rgs16 (regulator of G-protein signaling 16)
- Srgap2 (SLIT-ROBO Rho GTPase activating protein 2)
- Bcar3 (BCAR3 adaptor protein, NSP family member)
- Ntrk1 (neurotrophic receptor tyrosine kinase 1)
- Als2 (alsin Rho guanine nucleotide exchange factor ALS2)
- Tbc1d2 (TBC1 domain family, member 2)
- Rtn4r (reticulon 4 receptor)
- Rapgef3 (Rap guanine nucleotide exchange factor 3)
- Nf1 (neurofibromin 1)
- Rgs1 (regulator of G-protein signaling 1)
- Rgs10 (regulator of G-protein signaling 10)
- Rack1 (receptor for activated C kinase 1)
- Rgs6 (regulator of G-protein signaling 6)

Further genes annotated to more specific terms (5):
Ralgapa2, Iqsec3, Ralgapb, Ralgapa1, Sipa1l1

Identifier: GO:0043547
Synonyms: up regulation of GTPase activity; up-regulation of GTPase activity; upregulation of GTPase activity
Parent terms: is a regulation of GTPase activity; is a positive regulation of hydrolase activity
Child terms with annotated genes: activation of GTPase activity (5)
